Organism: Rattus norvegicus
Source: Rat Genome Database, Mammalian Phenotype annotations

Genes whose perturbation gives this phenotype (1):
- Pclo (piccolo (presynaptic cytomatrix protein)): PMID:31074746

Phenotype: increased excitatory postsynaptic current amplitude
increase in the size (height or maximum displacement) of the evoked excitatory postsynaptic current wave
Identifier: MP:0011269
Synonyms: increased excitatory post-synaptic current amplitude
Parent terms: is a abnormal excitatory postsynaptic current amplitude
